Organism: Caenorhabditis elegans
Source: WormBase phenotype annotations

Genes whose perturbation gives this phenotype (34):
- C16A3.5 (NADH dehydrogenase): (RNAi) WBPaper00051420
- clr-1 (Receptor-type tyrosine-protein phosphatase;protein-tyrosine-phosphatase): (RNAi) WBPaper00051420
- copa-1 (Coatomer subunit alpha): (RNAi) WBPaper00051420
- dld-1 (Dihydrolipoyl dehydrogenase, mitochondrial): (RNAi) WBPaper00051420
- dre-1 (F-box domain-containing protein;F-box protein dre-1): (RNAi) WBPaper00051420
- dyn-1 (Dynamin): (RNAi) WBPaper00051420
- eif-2Bgamma (Translation initiation factor eIF2B subunit gamma): (RNAi) WBPaper00051420
- F23B12.7 (uncharacterized protein): (RNAi) WBPaper00051420
- F56D1.17 (ncRNA): (RNAi) WBPaper00051420
- ftt-2 (14-3-3 domain-containing protein;14-3-3-like protein 2): (RNAi) WBPaper00051420
- gldi-1 (NLE domain-containing protein;WD_REPEATS_REGION domain-containing protein): (RNAi) WBPaper00051420
- hars-1 (Histidine--tRNA ligase): (RNAi) WBPaper00051420
- his-72 (Histone H3.3 type 2): (RNAi) WBPaper00051420
- hlh-2 (Helix-loop-helix protein hlh-2): (RNAi) WBPaper00024330; (RNAi) WBPaper00033102
- let-754 (Adenylate kinase): (RNAi) WBPaper00051420
- lin-3 (EGF-like domain-containing protein;Protein lin-3): (RNAi) WBPaper00051420
- lin-40 (DIOX_N domain-containing protein;ELM2 domain-containing protein): (RNAi) WBPaper00051420
- nhr-25 (Nuclear hormone receptor family member nhr-25): (RNAi) WBPaper00033102
- nuo-1 (NADH dehydrogenase): (RNAi) WBPaper00051420
- pab-1 (Polyadenylate-binding protein): (RNAi) WBPaper00051420
- par-5 (14-3-3 domain-containing protein;14-3-3-like protein 1): (RNAi) WBPaper00051420
- R08C7.1 (uncharacterized protein): (RNAi) WBPaper00051420
- ran-1 (GTP-binding nuclear protein ran-1): (RNAi) WBPaper00051420
- rnp-7 (U1 small nuclear ribonucleoprotein 70 kDa): (RNAi) WBPaper00051420
- rpl-11.1 (Large ribosomal subunit protein uL5A): (RNAi) WBPaper00051420
- rpom-1 (DNA-directed RNA polymerase): (RNAi) WBPaper00051420
- sar-1 (Small COPII coat GTPase SAR1): (RNAi) WBPaper00051420
- sec-10 (Exocyst complex component 5): (RNAi) WBPaper00051420
- sec-61.G (Protein transport protein Sec61 subunit gamma): (RNAi) WBPaper00051420
- snr-2 (putative small nuclear ribonucleoprotein-associated protein B): (RNAi) WBPaper00051420
- sur-6 (Serine/threonine-protein phosphatase 2A regulatory subunit sur-6): (RNAi) WBPaper00051420
- T27C4.7 (ncRNA): (RNAi) WBPaper00051420
- uba-1 (E1 ubiquitin-activating enzyme): (RNAi) WBPaper00051420
- unc-112 (Protein unc-112): (RNAi) WBPaper00051420

Phenotype: distal tip cell morphology variant
The morphological appearance of distal tip cells is varied compared to control animals.
Identifier: WBPhenotype:0000196
Parent terms: is a cell type morphology variant
